Set: Abnormal Food Preference MP:0001432
Species: Mus musculus
Database: Enrichr library MGI Mammalian Phenotype Level 4 2024
Set type: genes associated with a phenotype
Resource: http://www.informatics.jax.org/

Genes (11):
- Acads (acyl-Coenzyme A dehydrogenase, short chain)
- Bcat2 (branched chain aminotransferase 2, mitochondrial)
- Csk (c-src tyrosine kinase)
- Eif2ak4 (eukaryotic translation initiation factor 2 alpha kinase 4)
- Fezf2 (Fez family zinc finger 2)
- Hdac4 (histone deacetylase 4)
- Oxt (oxytocin)
- Per1 (period circadian clock 1)
- Per2 (period circadian clock 2)
- Rxfp4 (relaxin family peptide receptor 4)
- Cd36 (CD36 molecule)
